# ccl24

Organism: Homo sapiens
Source: Harmonizome dataset GeneRIF Biological Term Annotations
Set type: biological term
Association: gene-biological term associations from literature-supported statements describing functions of genes
Measurement: association by literature curation

chemokine (C-C motif) ligand 24. This gene belongs to the subfamily of small cytokine CC genes. Cytokines are a family of secreted proteins involved in immunoregulatory and inflammatory processes. The CC cytokines are proteins characterized by two adjacent cysteines. The cytokine encoded by this gene displays chemotactic activity on resting T lymphocytes, a minimal activity on neutrophils, and is negative on monocytes and activated T lymphocytes. The protein is also a strong suppressor of colony formation by a multipotential hematopoietic progenitor cell line. [provided by RefSeq, Jul 2008] (NCBI Entrez Gene Database, 6369)

Genes (5):
CCL11, CCL2, CCL24, CCL26, RARA
